# forebrain neuron development

Organism: Danio rerio
Source: ZFIN single-gene phenotypes, by affected structure or process
Aspect: biological process

The process whose specific outcome is the progression of a neuron that resides in the forebrain, from its initial commitment to its fate, to the fully functional differentiated cell.

Genes whose perturbation gives this phenotype (5):
- auts2a (activator of transcription and developmental regulator AUTS2 a): (decreased process quality) WT + MO4-auts2a ZDB-PUB-130131-8; (decreased process quality) WT + MO3-auts2a ZDB-PUB-130131-8
- dld (deltaD): (extra or missing processual parts neuron fate specification) dld<tr233/tr233> ZDB-PUB-101222-13
- lef1 (lymphoid enhancer binding factor 1): (disrupted) WT + MO2-lef1 ZDB-PUB-061020-59
- nr4a2a (nuclear receptor subfamily 4, group A, member 2a): (disrupted) WT + MO2-nr4a2a ZDB-PUB-080722-25
- nr4a2b (nuclear receptor subfamily 4, group A, member 2b): (disrupted) WT + MO2-nr4a2b ZDB-PUB-080722-25

Further genes annotated to more specific terms (3):
igsf10, lgr4, cars2

Identifier: GO:0021884
Parent terms: is a central nervous system neuron development; part of forebrain neuron differentiation
Child terms with annotated genes: hypothalamus gonadotrophin-releasing hormone neuron development (3)
